TLR8 (Homo sapiens): relations recorded in curated interaction databases

TLR8 interacts with ATP2A3 (BioGRID) [PMID 33961781]; BTK (BioGRID/HPRD) [PMID 12724322]; CNPY3 (BioGRID) [PMID 33961781]; DHX9 (BioGRID) [PMID 17868034]; MYD88 (HPRD) [PMID 16482509]; PIK3R1 (BioGRID) [PMID 17868034]; SIGLEC10 (IntAct) [PMID 25187624]; SIGLEC5 (IntAct) [PMID 25187624]; SIGLEC6 (IntAct) [PMID 25187624]; SIGLEC9 (IntAct) [PMID 25187624]; TLR7 (IntAct) [PMID 17040905]; TLR9 (IntAct) [PMID 17040905]; UNC93B1 (IntAct/BioGRID) [PMID 22164301, 33961781].